Extracellular Matrix Remodeling
Homo sapiens, miEAA, TAM Function precursor

microRNAs (5):
- hsa-mir-1-1
- hsa-mir-1-2
- hsa-mir-29b-1
- hsa-mir-29b-2
- hsa-mir-34a
